Organism: Mus musculus
Source: Enrichr library MGI Mammalian Phenotype Level 4 2024
Set type: genes associated with a phenotype
Resource: http://www.informatics.jax.org/

Genes (119):
Abcg1, Acsl3, Adrm1, Agtpbp1, Akap9, Anpep, Apoe, Arhgef1, Asb2, Bcl10, Bcl2l11, Bhlhe40, Blnk, Brd2, Btk, Cbfb, Cblif, CCL13, Ccr7, Cd40lg, Cd48, Cd59a, Cd79b, Cd8b1, Cdk6,
Cdkn2a, Chd2, Ciita, Clock, Cog6, Col10a1, Col3a1, Dnajc11, Dnajc3, Dock8, Dpp4, Duoxa2, Dusp4, E2f1, Ebf1, Foxp2, Foxp3, Gmds, Grap, Havcr1, Hcn2, HLA-A, HLA-DOA, HLA-DQB1, Ifnar1,
Ikzf1, Il10, Il13ra1, Il15ra, Il17ra, Il1r2, Il2, Il2rb, Il6st, Irf1, Irf8, Itgal, Jak3, Klhl6, Lat, Lgals2, Map4k5, Mdm4, Mpg, Mtor, Ncoa3, Nedd4, Nek8, Nfkb2, Npy1r,
Pdcd1lg2, Pepd, Pi4ka, Pik3c2a, Pip4k2c, Pitx3, Pla2g2d, Ppm1d, Prkcb, Prkch, Prkdc, Prmt3, Psmb11, Pstpip1, Ptgdr, Ptpn22, Rel, Rgs3, Rras, Runx1, S1pr1, Scarf1, Sgpl1, Slc1a5, Slc39a3,
Spns2, Spta1, Stat1, Stk17b, Syk, Tap2, Tg, Tgfb1, Thbs1, Tlr7, Tmem127, Tnf, Tnfaip3, Tnfrsf21, Trex1, Trim5, Usp42, Vtcn1, Xrcc5

Gene list: Increased CD4-positive, Alpha-Beta T Cell Number MP:0008074
